# aminomuconate-semialdehyde dehydrogenase (NAD+) activity

Organism: Danio rerio
Source: Gene Ontology annotations
Aspect: molecular function
Evidence codes: IEA electronic annotation; ISS sequence or structural similarity

Catalysis of the reaction: H2O + NAD+ + 2-aminomuconate semialdehyde = NADH + 2-amino-muconate.

Genes annotated directly (1):
- aldh8a1 (aldehyde dehydrogenase 8 family, member A1): enables, IEA; ISS

Identifier: GO:0047102
Parent terms: is a aldehyde dehydrogenase (NAD+) activity
